nucleoside transport
Homo sapiens, Harmonizome dataset GO Biological Process Annotations 2015

The directed movement of a nucleoside, a nucleobase linked to either beta-D-ribofuranose (ribonucleoside) or 2-deoxy-beta-D-ribofuranose, (a deoxyribonucleotide), into, out of or within a cell, or between cells, by means of some agent such as a transporter or pore. (Gene Ontology, GO_0015858)

Link: http://amigo.geneontology.org/amigo/term/GO:0015858
Set type: biological process

Genes (15):
- CALHM1 (calcium homeostasis modulator 1)
- GJA1 (gap junction protein alpha 1)
- SLC25A17 (solute carrier family 25 member 17)
- SLC25A24 (solute carrier family 25 member 24)
- SLC25A26 (solute carrier family 25 member 26)
- SLC25A42 (solute carrier family 25 member 42)
- SLC25A6 (solute carrier family 25 member 6)
- SLC28A1 (solute carrier family 28 member 1)
- SLC28A2 (solute carrier family 28 member 2)
- SLC28A3 (solute carrier family 28 member 3)
- SLC29A1 (solute carrier family 29 member 1 (Augustine blood group))
- SLC29A2 (solute carrier family 29 member 2)
- SLC29A3 (solute carrier family 29 member 3)
- SLC29A4 (solute carrier family 29 member 4)
- SLC35B2 (solute carrier family 35 member B2)
